Organism: Danio rerio
Source: Alliance of Genome Resources disease annotations
Evidence codes: IEA electronic annotation

Associated genes (5):
- bdnf (brain derived neurotrophic factor): marker via orthology, IEA based on Bdnf (Rno)
- cdk5 (cyclin dependent kinase 5): implicated via orthology, IEA based on Cdk5 (Rno)
- cdk5r1a (cyclin dependent kinase 5, regulatory subunit 1a (p35)): marker via orthology, IEA based on Cdk5r1 (Rno)
- gabrg1 (gamma-aminobutyric acid type A receptor subunit gamma1): implicated via orthology, IEA based on Gabrg1 (Mmu)
- ntrk2a (neurotrophic tyrosine kinase, receptor, type 2a): marker via orthology, IEA based on Ntrk2 (Rno)

Disease: trigeminal neuralgia
A syndrome characterized by recurrent episodes of excruciating pain lasting several seconds or longer in the sensory distribution of the TRIGEMINAL NERVE. Pain may be initiated by stimulation of trigger points on the face, lips, or gums or by movement of facial muscles or chewing. Associated conditions include MULTIPLE SCLEROSIS, vascular anomalies, ANEURYSMS, and neoplasms. (Adams et al., Principles of Neurology, 6th ed, p187)
Identifier: DOID:12098
Synonyms: epileptiform neuralgia; epileptiform neuralgias; Fothergill disease; Idiopathic Trigeminal Neuralgia; idiopathic trigeminal neuralgias; Secondary Trigeminal Neuralgia
Parent terms: is a syndrome; is a trigeminal nerve disease
